# HOXD8

Organism: Homo sapiens
Source: Harmonizome dataset Pathway Commons Protein-Protein Interactions
Set type: interacting protein
Association: protein-protein associations from low-throughput or high-throughput protein-protein interaction data
Measurement: association by data aggregation

homeobox D8. This gene belongs to the homeobox family of genes. The homeobox genes encode a highly conserved family of transcription factors that play an important role in morphogenesis in all multicellular organisms. Mammals possess four similar homeobox gene clusters, HOXA, HOXB, HOXC and HOXD, located on different chromosomes, consisting of 9 to 11 genes arranged in tandem. This gene is one of several homeobox HOXD genes located in a cluster on chromosome 2. Deletions that remove the entire HOXD gene cluster or the 5' end of this cluster have been associated with severe limb and genital abnormalities. In addition to effects during embryogenesis, this particular gene may also play a role in adult urogenital tract function. Alternate splicing results in multiple transcript variants.[provided by RefSeq, Dec 2010] (NCBI Entrez Gene Database, 3234)

Genes (7):
ANXA7, CDKN1A, HMGB1, LPXN, NR4A1, PFDN1, RCC1

Link: http://www.ncbi.nlm.nih.gov/gene/3234
